Organism: Mus musculus
Source: Gene Ontology annotations
Aspect: molecular function
Evidence codes: IBA biological aspect of ancestor; IEA electronic annotation; IMP mutant phenotype; ISO sequence orthology; ISS sequence or structural similarity

Genes annotated directly (3):
- Cnr1: enables, IMP (occurs in striated muscle cell; occurs in heart; occurs in mitochondrion) PMID:27826249; IMP (occurs in mitochondrion) PMID:27828947; IEA; ISS; 1 more
- Gpr55: enables, IBA; IEA; ISO
- Cnr2: enables, IEA; IBA; ISO

GO term: cannabinoid receptor activity
Combining with a cannabinoid to initiate a change in cell activity. Cannabinoids are a class of diverse chemical compounds that include the endocannabinoids and the phytocannabinoids.
Identifier: GO:0004949
Synonyms: cannaboid receptor
Parent terms: is a G protein-coupled receptor activity
